phospholipid scramblase activity
Xenopus tropicalis, Gene Ontology annotations

Catalysis of the movement of phospholipids from one membrane bilayer leaflet to the other, by an ATP-independent mechanism.

Identifier: GO:0017128
Parent terms: is a intramembrane lipid carrier activity
Aspect: molecular function
Evidence codes: IBA biological aspect of ancestor; IEA electronic annotation; ISS sequence or structural similarity

Genes annotated directly (2):
- LOC101731311 (phospholipid scramblase 1-like): enables, IEA
- vmp1 (vacuole membrane protein 1): enables, ISS (has input 1,2-diacyl-sn-glycero-3-phosphocholine; has input 1,2-diacyl-sn-glycero-3-phosphoethanolamine zwitterion; part of phospholipid translocation; positively regulates autophagosome assembly)

Genes annotated directly: enables, IEA; IBA (8):
plscr4, plscr1, LOC100497953, plscr5, plscr3, LOC116409852, plscr2, LOC100489081

Genes annotated directly: enables, IBA (10):
- ano7 (anoctamin 7)
- LOC101732476 (anoctamin-9)
- ano6 (anoctamin 6)
- atg9a (autophagy related 9A)
- LOC101732542 (anoctamin-9-like)
- ano3 (anoctamin 3)
- atg9b (autophagy related 9B)
- LOC100490855 (anoctamin-9)
- ano9 (anoctamin 9)
- ano4 (anoctamin 4)
